# TXNIP

Organism: Homo sapiens
Source: miEAA, NPInter mature

microRNAs (224):
hsa-miR-103a-2-5p, hsa-miR-106a-3p, hsa-miR-106b-3p, hsa-miR-1197, hsa-miR-1224-3p, hsa-miR-1251-5p, hsa-miR-125a-3p, hsa-miR-125b-1-3p, hsa-miR-125b-5p, hsa-miR-126-3p, hsa-miR-128-3p, hsa-miR-1283, hsa-miR-129-5p, hsa-miR-130a-3p, hsa-miR-130b-3p, hsa-miR-134-5p, hsa-miR-135a-5p, hsa-miR-135b-3p, hsa-miR-135b-5p, hsa-miR-136-3p, hsa-miR-138-2-3p, hsa-miR-139-3p, hsa-miR-140-3p, hsa-miR-141-3p, hsa-miR-146a-3p,
hsa-miR-146b-5p, hsa-miR-148a-3p, hsa-miR-148b-3p, hsa-miR-149-3p, hsa-miR-152-3p, hsa-miR-153-3p, hsa-miR-154-3p, hsa-miR-155-3p, hsa-miR-15a-3p, hsa-miR-15b-3p, hsa-miR-15b-5p, hsa-miR-16-1-3p, hsa-miR-17-3p, hsa-miR-182-3p, hsa-miR-185-3p, hsa-miR-186-3p, hsa-miR-188-3p, hsa-miR-1912-3p, hsa-miR-194-3p, hsa-miR-195-3p, hsa-miR-199a-5p, hsa-miR-199b-5p, hsa-miR-19b-1-5p, hsa-miR-200a-3p, hsa-miR-200a-5p,
hsa-miR-204-3p, hsa-miR-204-5p, hsa-miR-205-3p, hsa-miR-2054, hsa-miR-208a-3p, hsa-miR-208b-3p, hsa-miR-20a-3p, hsa-miR-20b-3p, hsa-miR-21-3p, hsa-miR-211-3p, hsa-miR-211-5p, hsa-miR-2116-3p, hsa-miR-212-5p, hsa-miR-216a-3p, hsa-miR-22-3p, hsa-miR-224-3p, hsa-miR-224-5p, hsa-miR-2278, hsa-miR-23a-3p, hsa-miR-23b-3p, hsa-miR-23c, hsa-miR-25-3p, hsa-miR-27b-3p, hsa-miR-298, hsa-miR-29a-3p,
hsa-miR-300, hsa-miR-301a-3p, hsa-miR-301b-3p, hsa-miR-302a-3p, hsa-miR-302b-3p, hsa-miR-302c-3p, hsa-miR-302d-3p, hsa-miR-302e, hsa-miR-3064-3p, hsa-miR-31-5p, hsa-miR-3118, hsa-miR-3119, hsa-miR-3129-5p, hsa-miR-3136-5p, hsa-miR-3151-5p, hsa-miR-3153, hsa-miR-3154, hsa-miR-3155a, hsa-miR-3158-3p, hsa-miR-3163, hsa-miR-3175, hsa-miR-3179, hsa-miR-3184-3p, hsa-miR-3184-5p, hsa-miR-3187-3p,
hsa-miR-3189-3p, hsa-miR-3202, hsa-miR-320a-3p, hsa-miR-320b, hsa-miR-320c, hsa-miR-320d, hsa-miR-335-3p, hsa-miR-33b-3p, hsa-miR-34a-3p, hsa-miR-34c-5p, hsa-miR-363-3p, hsa-miR-363-5p, hsa-miR-3666, hsa-miR-367-3p, hsa-miR-3681-3p, hsa-miR-369-3p, hsa-miR-371a-3p, hsa-miR-372-3p, hsa-miR-373-3p, hsa-miR-374a-3p, hsa-miR-374b-3p, hsa-miR-378a-5p, hsa-miR-381-3p, hsa-miR-384, hsa-miR-410-3p,
hsa-miR-411-3p, hsa-miR-423-3p, hsa-miR-423-5p, hsa-miR-424-3p, hsa-miR-424-5p, hsa-miR-4260, hsa-miR-4261, hsa-miR-4282, hsa-miR-4295, hsa-miR-4306, hsa-miR-4319, hsa-miR-4326, hsa-miR-449a, hsa-miR-449b-3p, hsa-miR-452-3p, hsa-miR-454-3p, hsa-miR-4676-3p, hsa-miR-4782-5p, hsa-miR-485-3p, hsa-miR-486-3p, hsa-miR-487a-3p, hsa-miR-491-3p, hsa-miR-493-3p, hsa-miR-493-5p, hsa-miR-494-3p,
hsa-miR-495-3p, hsa-miR-497-3p, hsa-miR-499a-3p, hsa-miR-508-3p, hsa-miR-511-5p, hsa-miR-512-3p, hsa-miR-513a-3p, hsa-miR-514a-3p, hsa-miR-514b-3p, hsa-miR-516a-3p, hsa-miR-516b-3p, hsa-miR-517-5p, hsa-miR-518a-3p, hsa-miR-518c-3p, hsa-miR-518d-3p, hsa-miR-518e-3p, hsa-miR-518f-3p, hsa-miR-519a-3p, hsa-miR-519b-3p, hsa-miR-519c-3p, hsa-miR-519d-3p, hsa-miR-520a-3p, hsa-miR-520a-5p, hsa-miR-520b-3p, hsa-miR-520c-3p,
hsa-miR-520d-3p, hsa-miR-520d-5p, hsa-miR-520e-3p, hsa-miR-520f-3p, hsa-miR-520g-3p, hsa-miR-520h, hsa-miR-524-3p, hsa-miR-526b-3p, hsa-miR-532-3p, hsa-miR-541-3p, hsa-miR-542-3p, hsa-miR-548b-3p, hsa-miR-548d-3p, hsa-miR-548e-3p, hsa-miR-548l, hsa-miR-548n, hsa-miR-548s, hsa-miR-548t-5p, hsa-miR-548x-3p, hsa-miR-551a, hsa-miR-551b-5p, hsa-miR-561-3p, hsa-miR-5688, hsa-miR-575, hsa-miR-588,
hsa-miR-590-3p, hsa-miR-616-3p, hsa-miR-629-3p, hsa-miR-641, hsa-miR-645, hsa-miR-646, hsa-miR-6504-3p, hsa-miR-655-3p, hsa-miR-670-5p, hsa-miR-6838-5p, hsa-miR-6866-3p, hsa-miR-7153-5p, hsa-miR-760, hsa-miR-802, hsa-miR-892c-3p, hsa-miR-9-3p, hsa-miR-9-5p, hsa-miR-92a-1-5p, hsa-miR-92a-2-5p, hsa-miR-92b-3p, hsa-miR-93-3p, hsa-miR-935, hsa-miR-936, hsa-miR-96-3p
